3',5'-cyclic-nucleotide phosphodiesterase activity
Sus scrofa, Gene Ontology annotations

Catalysis of the reaction: a nucleoside 3',5'-cyclic phosphate + H2O = a nucleoside 5'-phosphate.

Identifier: GO:0004114
Synonyms: 3',5' cyclic-nucleotide phosphodiesterase activity
Parent terms: is a cyclic-nucleotide phosphodiesterase activity
Child terms with annotated genes: 3',5'-cyclic-AMP phosphodiesterase activity (19); 3',5'-cGMP-stimulated cyclic-nucleotide phosphodiesterase activity (3); 3',5'-cGMP-inhibited cyclic-nucleotide phosphodiesterase activity (1); 3',5'-cyclic-GMP phosphodiesterase activity (21)
Aspect: molecular function
Evidence codes: IEA electronic annotation

Genes annotated directly: enables, IEA (23):
PDE5A, PDE4D, PDE1B, PDE9A, PDE4C, PDE4B, PDE3A, PDE1A, PDE7A, PDE6C, PDE6G, PDE6H, PDE11A, PDE10A, PDE7B, PDE8A, PDE6B, PDE2A, PDE4A, PDE6A, PDE8B, PDE1C, PDE3B
